Factor: ZNF142 (zinc finger protein 142)
Species: Homo sapiens
Database: ChIP-Atlas target genes
Method: ChIP-seq peaks within 1 kb of the transcription start site, averaged over public experiments; at most 1,000 genes are listed

Genes ranked by mean peak score (1000):
NPAS4, IQSEC3, XKR7, UBE2D2, POLA1, SZT2, MED8, YPEL1, SCRT1, FAIM, SDK1, NEK3, TMEM65, LRRC58, PTPN21, CDK1, KAT6B, MANEAL, UVSSA, TCF3, HLF, OTUB2, SMAD1, ARL6IP5, CLIP2,
KCNK12, NUTM1, NOP10, VEZF1, CTBP1, TADA1, CDC25A, XPOT, TMEM80, DEAF1, DGAT1, RPL36AL, MGAT2, PTGFRN, JOSD1, LRRC71, YAP1, NOC2L, KLHL17, ZNF503, RAC1, LNPEP, CELSR3, SLC39A11, EPS8,
RAB37, SLC43A2, HTR5A, CDC37L1, AASS, EPHB1, PTGES2, VSNL1, PUSL1, ACAP3, SLC25A23, MAPRE2, ATXN7L1, SMAD3, NCAPH, KLHL2, SLC2A3, GAN, ANXA11, PABPN1, LAMP2, TMX4, GLRA1, ADAM22, RHOD,
ITPR1, PET117, KAT14, AHNAK, MTRNR2L2, UBQLN2, DENND1A, IFNGR1, STRN, CPLX2, HS6ST1, MLLT6, SLC22A4, L1CAM, TJP2, ZC3H12C, EPHA10, OSTM1, ZNF296, GEMIN7, CBFB, ERBB3, KBTBD2, MRS2, USP7,
EZR, MAPKAPK3, CISH, MECOM, HMGA1, ATR, ZNF76, INSM2, CBX2, GTPBP3, ANO8, CHGB, SOD2, LETM1, CALM2, CCND3, MTRNR2L8, EEF2K, ATP6V1B2, CPSF1, COQ2, SCRT2, METTL2B, BARHL1, PCSK9,
RANBP3, DOK6, PIGM, HESX1, APPL1, LARP1B, BORCS7, ADCY3, DRAM1, RALGAPA1, PIK3R3, SANBR, FKBPL, SCN2B, EMILIN3, MEF2D, DEF8, STON2, RMDN1, MARCHF5, CPEB3, PRDM2, MAP4K5, ATL1, FAM76A,
RAD54L2, DDX1, ZNF511, TUBGCP2, PIAS2, KATNAL2, EED, PSMC3, NTSR2, YBX1, FGFR2, SLMAP, STXBP6, TFDP2, SST, CAND1, MISP3, SNAP25, LLGL1, NSMAF, GDAP1L1, TMEM169, PECR, POLE3, C9orf43,
MAPK8IP2, KIF23, OSMR, CHRNB2, TBL1XR1, HES3, TBC1D9, SLX9, YWHAZ, PLXND1, LTBP2, FKBP5, CBLB, FBXO21, TOMM5, GCFC2, RBL2, EHD4, SEC61A1, ZBED1, DHRSX, TEP1, KDM3A, AATF, TAP1,
PSMB9, TNS3, PMS2, AIMP2, NBPF1, GATAD2A, ZNF704, CCDC92B, RIN2, DEK, DNAJC6, PLEKHM3, BIRC6, LEMD3, SRRM3, RNF130, UTS2B, CCDC50, SLC12A5, CDH24, ASH1L, NPPB, MMAA, TTC21B, PTPRN,
NUDCD3, MMP24, UNC80, SOX18, DNAH14, MAST3, IL12RB1, ZMYND8, ANK1, TUBGCP3, ANKRD36, NANOS1, PRKACA, ACACA, NIN, GHDC, HLCS, ABCA3, MYO1D, DIMT1, BICD2, PAGR1, HDGF, HDAC2, AUTS2,
MIER3, RBM28, SMIM13, WWOX, PTPRS, LHFPL5, ANKRD36C, DEF6, NANP, KLF11, KHDRBS1, VEZT, POGK, FGD6, VGF, HSPA12A, LATS1, APMAP, SLC7A6OS, SEZ6, PRMT7, COBLL1, GPBP1, GTF3C3, CNPY3,
BIRC2, PSMD14, PIGF, CRIPT, ZNF619, CHAF1A, ODC1, UBE2D1, OAZ3, MRPL9, FNIP2, BZW1, NCKAP5L, IKZF3, MRPL34, ABHD8, RAI1, KATNA1, LAPTM4A, BAG2, TXNDC5, PSMC1, INTS11, HPCA, CPTP,
RAPH1, TAX1BP1, DNM2, RASGEF1C, RBMXL1, KYAT3, HECTD1, KLF2, PDIA5, PRDX1, EML1, CEP78, ZSCAN16, EVI5, ACTR1B, PRAG1, CHRM4, ZSWIM5, SORBS1, NR2C2, TRIM44, SCRN1, CCDC63, CLK1, PATJ,
DCLRE1C, ANKAR, DTD2, THRB, PURA, STMN3, OGDHL, KANSL1L, GRM1, CDIP1, TM9SF3, STX16, MACROH2A1, FAAH, CCDC88C, AHCYL1, TSPAN10, NPLOC4, MED14, TFAP4, SPAG9, PUS3, HS3ST2, DDX25, UBE3C,
MCIDAS, CCDC43, VWC2L, MRPL3, CYB5R4, MRPL33, TOMM22, MAP4K4, SLC4A11, UBE2B, CDKL3, PDE1C, CLASP2, NSUN5, NSFL1C, MCUR1, ZNF592, RRP1B, MSL2, HSF2BP, SMIM29, KHK, KISS1R, LRRC59, PABPC4,
SS18L2, MAPK6, HAAO, SEPTIN2, SCD, HDLBP, APLN, RSPH3, HBQ1, FAM227B, DTWD1, AP3S2, GLCE, TINF2, TIGD1, RFC1, EIF4E2, PHLDA3, RUNX1, EPM2A, PGBD5, TLCD4-RWDD3, TLCD4, SPOP, HDGFL3,
CTNNA2, BICDL1, IFT74, CHST10, SEH1L, SCAND1, SAYSD1, WDR36, OSER1, HEMK2, MED23, SNRPB, OPRM1, E2F6, NUF2, CENPA, AP3B2, RABGGTA, RNMT, MIMS1, LRP3, PTDSS1, MTERF3, RASGRF2, POLE2,
RBM18, MRRF, FANCL, SRSF7, SLC35G2, WSCD2, AGBL2, H4C15, H4C14, SLC44A1, MRPL44, USF2, SAP130, MARCHF4, FAM228B, RAD50, MTMR10, EZH2, CD164, MRO, GPCPD1, FKBP1A, HAUS4, CRBN, TMEM70,
SLC25A33, SLC22A3, LAMP1, SP3, H4C12, TACO1, SCGN, ZFYVE27, NDUFAF5, ESF1, CPQ, CNTRL, C5, ZNF770, TMEM242, NAA20, INTS12, GSTCD, C16orf95, SPTSSA, SMARCD2, MKI67, CREBBP, WTAP, PTGES3,
ELAC1, TUT1, TMEM181, NXF1, INTS15, TEFM, VGLL2, USP48, SLC39A8, SEPTIN4, PFN4, NFIB, PDE4C, METTL2A, C14orf119, ACIN1, CRNKL1, CFAP61, PCNA, NOC3L, CENPB, CDC25B, MOB4, RPS7, SNRPB2,
JUP, PLK4, FRG1, AP1S2, ZNF337, DNAJC11, CCDC88A, NET1, MRAS, KIF1B, LTV1, CRH, UBE2Q1, SVOP, TMX3, PARP9, NRSN1, DTX3L, CCDC102B, C10orf88, IRF2BP2, HHIPL1, CCDC85C, RAB2A, MPHOSPH6,
MFF, FNBP1, CILK1, MDC1, CSTF1, AURKA, SLC39A10, TLNRD1, TDP1, CHGA, TRIP4, COPS9, ENO1, SORL1, ZNF783, SEC14L1, HBEGF, ZFHX2, ORC2, ARFGAP3, ZNF473, VRK3, IRF9, LCLAT1, USP14,
TNFRSF19, SCAPER, FANCA, AFF4, STK25, EPB41L5, CMTR2, SEZ6L2, EXD1, CHP1, ASPHD1, GRHL1, GGH, KRI1, ZFHX3, DCP1A, ATP6V0C, MLH3, RNF169, ZNF420, SPAG4, DHDDS, PSMD3, GSE1, KANSL3,
CDK5RAP1, GOT2, ABCC6, VRK2, VPS13C, SCN8A, SCAMP5, MAT2A, SLC25A21, MTIF2, HES6, BRMS1L, TRIAP1, RAB10, HSP90AA1, CCPG1, PIERCE2, ACSL3, EFCAB13, GTF2H2C_2, GTF2H2, FZD6, CITED2, MIPOL1, TGFA,
AAR2, EGR1, SRSF2, PHF1, MFSD11, LDHA, CISD1, BMPR1A, TSEN15, TATDN3, NSL1, RIPK1, MTF2, MALT1, FMNL3, MESD, PITPNA, MET, KIF15, KIAA1143, TCFL5, PRICKLE1, TSC22D1, PPA1, L2HGDH,
FZD8, DMAC2L, TMEM198, FOXO3, CHPF, UBE2C, MED24, STX18, RBM45, GOPC, FITM2, TMEM106B, RGPD6, H4C11, SLBP, PKP4, COPS7B, TRA2B, PBLD, MTHFSD, HNRNPH3, CERS6, C2orf42, AURKAIP1, RIOK2,
PHF3, PCGF5, IFT56, TPH2, PEX3, ADAT2, WDR35, SCFD1, ZC3HAV1, KATNIP, GTF3C1, PRDM4, DYNLL2, CLVS1, SETD1B, NCOA5, IPO4, ATIC, WDSUB1, RIMKLB, NUP210, LRP2, HDAC4, CDC16, PSMF1,
PMVK, PMP22, RAB3IP, FRMD5, POLR1H, NBPF3, EIF4A3, VTA1, RAN, PIGU, NMBR, NR1D1, SF3B6, NHLRC1, HMGN1, GGA2, FOXRED2, PODXL2, NME1-NME2, NME1, NME6, HEATR5A, TRAF5, PSMG4, NOM1,
TIGD4, RANBP2, ARFIP1, SLC3A2, SCG3, RICTOR, EIF2S2, DHRS4, ZBED8, TIGD3, GMEB2, CDC27, RPL26L1, FRA10AC1, ADA, SLC40A1, SLC25A10, RAB29, PRKDC, MCM4, TBC1D13, GPR78, GLS2, POLR3E, AIP,
CASP2, ASCC1, ANAPC16, TSTD2, PPP1R12C, NCBP1, GPSM2, DPY19L1, MIA2, ETV6, DIABLO, RPL31, NID1, REL, PSMD6, NUCB2, DMAP1, ARL5A, AGPS, TOP3B, THAP4, SAR1B, PRMT5, ATG4B, MBNL1,
LRIG3, H1-4, ANAPC11, ALYREF, RMND5A, CCNL1, URGCP, UBE2D4, BAIAP2, VMA12, POLDIP2, NOXA1, TSLIG3B, SPRYD4, RBM33, PUM2, CSGALNACT1, CAB39, WDR4, STK32C, NAGK, CHUK, CCDC83, CALM1, ZSCAN12,
SPHK1, CHST6, TMEM35B, DYNLT2, ERMARD, EBAG9, WDR74, OSBPL8, NFE2L2, CRLS1, TMEM186, PMM2, ATP5F1E, PDP2, LMCD1, COPS6, BECN1, MED15, LCOR, ALDH1L1, RNF115, POLR3C, NELFA, SRP54, TTLL5,
GTF3A, ERG28, CDCA7, CCDC107, ANKRD40, REX1BD, MNAT1, COPS8, ATF3, VARS1, NDUFC2-KCTD14, NDUFC2, SLC35A3, PTP4A2, NR1H3, MED31, C17orf100, ACP2, PPP3CC, HDDC2, FUS, UTP11, TRIM67, CCDC57, ANKRD18B,
AFF3, TMEM216, PAFAH1B1, ZNF624, ZNF23, ZNF219, TOMM20L, CST9, PSMD12, CC2D2B, BAMBI, WRNIP1, SGF29, ALKBH2, SULT6B1, NFKBIA, CEP68, CEBPZOS, STEAP1, MOGAT1, CD2AP, ZNF684, DUSP10, DDX18, SNX5,
PAAF1, MGME1, COA4, CKLF-CMTM1, CKLF, CAPN5, SLC39A3, RAB5IF, ATG16L1, SAMM50, POLDIP3, MRPL58, MLXIP, AGMAT, PRPF40A, NAE1, COPS7A, ARL6IP6, ANO3, VDAC1, TTLL4, SRSF6, POT1, PDHB, MRPL53,
MITD1, WDR6, TMA16, NPRL2, IKZF2, CYB561D2, TRIM3, NDUFAF1, STAT3, SIX4, RBM34, LRP11, LCMT2, MAPDA, WASHC2C, SACS, FAM177A1, RNF103, RNASEH1, PNN, MARCHF7, HLTF, MC1R, HSF4, ACOT6,
EAPP, ATG5, SFT2D3, NDUFA12, FOXJ3, ZNF706, DPF1, ZNF341, USP37, NUDT7, MYH9, KCTD6, CNOT9, REEP5, NCKAP1, CASP7, C1orf115, UBL7, RAP2B, PCBP2, KIAA1958, HSDL2-AS1, ACSF3, ZNFX1, COX16,
UCKL1, TP53BP2, SRSF11, LRRC40, TEX14, RAD51C, LIMD1, ANO10, ABHD5, RPTOR, PELI1, OPA1, LRRC37A3, ESYT3, CCNC, AP5S1, ANKRD34C, NUP50, KANK1, CISD3, TMEM230, CDPF1, ZNF358, B4GALT3, POLE4,
ELOVL1, VPS9D1, TMEM268, DNA2, ANKRD36B, NOAZFP, RPL37A, PCCB, EIF2D, SLC52A2, G2E3, FBXL6, ZCCHC3, USPL1, STT3B, SLC24A1, RBBP5, NDUFS3, KBTBD4, INTS14, HMGB1, UNC50, MICAL3, GEMIN2, EPHX2,
CTNNB1, COA5, PGD, NPDC1, ACY1, TUBB3, RFC2, PXK, PARPBP, NUP37, LUC7L, ATOH7, RNF227, ITPRID2, FBXW4, EDC4, SF3A3, H2AX, GCHFR, CPNE4, UBR2, SF3A2, PLEKHJ1, MAP3K4, LONP2
